Organism: Rattus norvegicus
Source: miEAA, miRTarBase mature

microRNAs (1):
rno-miR-101a-3p

microRNA set: Ranbp9
